FOXA1 (forkhead box A1)
Homo sapiens, RegNetwork

Targets (1031):
A2M, AADACP1, ABCA1, ABCC5, ABCF2, ABHD11, ABHD4, ACAD11, ACAD8, ACE, ACP1, ACP2, ACSF2, ACSM3, ACSS2, ADAM21, ADAM30, ADAMTS3, ADD2, ADGRG6, ADIPOQ, ADNP2, AEBP2, AFAP1L2, AFMID,
AFP, AGO2, AGPS, AGR2, AHCY, AHNAK, AHSG, AIG1, AJUBA, AKAP1, AKT1S1, ALB, ALDH1A2, ALDH6A1, ALOX12P2, AMBP, ANAPC1, ANG, ANK3, ANKRD1, ANKRD22, ANKRD30BL, ANKRD39, ANXA2, ANXA6,
AP4S1, APOA1, APOA2, APOA5, APOB, APOC3, APOH, APOL1, APOL2, APOL4, APOM, AR, ARHGAP1, ARHGEF28, ARID5B, ARIH1, ARIH2, ARL4A, ARSB, ARSF, ASH2L, ASPA, ATAD2, ATF6, ATP2B1,
ATP6AP2, ATP8B1, ATP9A, AXIN2, B3GALT1, BAHCC1, BANF2, BANP, BAZ2A, BCAR3, BCAS1, BCL2, BCL2L1, BCL6, BDH1, BFSP1, BIRC6, BLTP3B, BMI1, BPIFB1, BPIFB2, BRCA1, BSCL2, BTD, BTG1,
BUB1, C19orf25, C1QTNF9, C2, C2CD2, C4BPB, C5, C8B, CACYBP, CADM2, CALD1, CAMLG, CAPG, CAPN2, CARD16, CARS1, CBFA2T2, CBLL1, CBY3, CCDC159, CCDC183, CCDC24, CCDC43, CCDC6, CCL16,
CCL20, CCN2, CCNE1, CCNE2, CCNG2, CCSER2, CD109, CD14, CD302, CD46, CD55, CD68, CD7, CDC42BPA, CDH1, CDH23, CDK12, CDK3, CDKN1A, CDKN2AIP, CDS2, CELA3A, CELA3B, CEP68, CFAP157,
CFAP161, CFAP276, CFAP45, CFB, CFLAR, CFTR, CGA, CHD1L, CHTOP, CITED2, CLASP1, CLASP2, CLDN3, CLIC1, CLK4, CLTC, CMBL, CNNM3, CNOT1, CNOT6, CNST, COG1, COMMD3, COMMD3-BMI1, COX4I1,
CP, CPED1, CPN1, CPOX, CPSF4L, CRAMP1, CREB3L4, CSAG1, CTAG2, CTDSP1, CTSF, CTSH, CTSS, CUEDC1, CXADR, CYP3A43, CYP4F3, CYP7A1, DAAM1, DAZL, DBNL, DCAF11, DCBLD1, DCUN1D1, DDAH2,
DDI1, DEPP1, DEUP1, DGKA, DHCR24, DHRS2, DHRS3, DHX8, DIPK2A, DLK1, DNAH14, DNAJB3P, DNAJC25, DNAJC25-GNG10, DNAJC5B, DNAJC6, DORIP1, DPAGT1, DRAIC, DSCR4, DSCR8, DSG4, DSP, DTD2, DUSP1,
DUSP10, DUSP11, DUSP6, DYNC1H1, DYNLRB2, EAPP, ECH1, ECT2, EDN1, EFCAB11, EFL1, EFNA1, EGLN3, EI24, EIF2AK1, EIF2B5, EIF3B, EIF4EBP2, ELF3, ELK3, ELL2, ELOF1, EML2-AS1, ENTPD1-AS1, EOLA2,
EPB41L2, EPC2, ERBB2, ERBB3, ERMARD, ERN1, ERRFI1, ESPNP, ESR1, ESYT3, ETFB, ETV4, ETV5, EXO1, EXOSC2, EXPH5, EZH1, EZH2, FABP1, FAM216B, FAM43A, FAM50B, FAM99B, FANK1, FASTKD4,
FBXL15, FBXL18, FBXO16, FBXO28, FBXO31, FBXO32, FCHO1, FCHO2, FDFT1, FEM1B, FGA, FGB, FGD5, FGFR2, FGG, FGL1, FILIP1L, FIS1, FKBP9, FLJ42393, FLOT1, FMN1, FMO5, FOXA1, FOXA2,
FOXC1, FOXJ3, FOXP1, FOXP2, FOXQ1, FRAT1, FRAT2, FST, FUNDC2P2, FUT8, FXYD1, FYB2, FZD2, G2E3, G6PC1, GAGE1, GAGE12F, GAGE2B, GAGE2C, GAGE2D, GAGE4, GANC, GAS1RR, GAS2, GATA1,
GCG, GDF15, GET4, GFM2, GLB1L, GMPS, GNPNAT1, GOLM1, GOLPH3L, GPD1L, GPR15, GPRC5C, GPT2, GRAMD1A, GRB7, GREB1, GRHL3, GRK4, GSE1, GSTO1, GSTO2, GSTP1, GTF2H2, GTF3C2, GTPBP2,
GTSF1, H1-1, H1-3, H1-4, H1-6, H2AC1, H2AC11, H2AC14, H2AC4, H2AC6, H2BC10, H2BC18, H2BC21, H2BC4, H2BC5, H2BC6, H2BC7, H2BC8, H2BC9, H3-3B, H3-4, H3C1, H3C2, H3C6, H3C7,
H4C14, H4C3, H4C4, H4C5, H4C8, HACL1, HAL, HBP1, HCFC1, HDAC1, HDAC9, HELZ, HEMGN, HEPH, HES1, HIBADH, HMCN1, HNF1A, HNF4A, HNMT, HNRNPA3, HNRNPF, HNRNPR, HOXB9, HPCAL1,
HPS4, HS3ST5, HSD17B2, HSH2D, HSPA1A, HSPA1B, HSPA4, HSPB1, HTATSF1, HYAL3, IBA57, ICAM2, ICAM4, ICAM5, ID1, ID2, IER3, IFT20, IFT43, IGFBP1, IGFBPL1, IKBKG, IL1R1, IL1RN, IL2RG,
ING2, INHA, INHBE, INKA2-AS1, INO80D, INPP1, INSIG1, INSIG2, INSR, INTS1, IPO5, IRF2BP2, IRF2BPL, IRS1, ITGB1BP1, ITIH2, ITPRID2, IWS1, JPH1, KANK3, KANSL1-AS1, KCNH2, KCTD1, KCTD20, KCTD3,
KDM5B, KEL, KHDC4, KIF9, KIZ, KLHDC2, KLHL18, KLHL5, KLRF2, KRT1, KRT18, KRT19, KRT39, KRT4, KRT5, KRT6A, KRT6C, KRT7, KRT75, KRTAP3-1, KRTAP5-6, LATS1, LCAT, LDLR, LEF1,
LEPR, LGALS8, LGR5, LIMS1, LIN52, LINC00111, LINC00261, LINC00908, LINC00957, LINC01101, LINC01124, LINC01126, LINC01220, LNPEP, LOC100130691, LOC100130880, LOC100287042, LOC100507547, LOC221122, LOC285074, LOC286359, LRATD2, LRG1, LRMDA, LRP10,
LRPPRC, LRRC31, LRRC61, LRRC69, LSR, LUZP2, LUZP4, MACC1, MACROD1, MAD2L2, MAGEA12, MAGEA2, MAGEA2B, MAGEA3, MAGEA6, MAGEA9, MAGEA9B, MAGEB1, MAGEB2, MAGI3, MALAT1, MAML3, MANBA, MANSC1, MAP1LC3B,
MAP3K13, MAPK10, MARCHF6, MARVELD3, MB21D2, MBL2, MBNL2, MBNL3, MCM4, MCM7, MDM2, MECOM, MED1, MED13L, MEF2A, MEIOB, MEOX1, MET, MGMT, MGST2, MIDEAS, MIR1185-1, MIR1185-2, MIR300, MIR3148,
MIR3150B, MIR3189, MIR3622A, MIR3678, MIR3684, MIR376A1, MIR376A2, MIR376B, MIR381, MIR4450, MIR4540, MIR4637, MIR4659B, MIR4729, MIR4756, MIR641, MIR646HG, MIR654, MIR936, MPDU1, MPRIP, MRPL36, MRPS23, MS4A7, MSH2,
MSH5, MT1G, MT2A, MTERF4, MTF2, MTRNR2L4, MTUS1, MUC17, MYADM, MYB, MYC, MYEOV, MYL4, MYOM3, MZT1, N4BP2, NAA20, NAA80, NAALADL2, NAGLU, NAIF1, NBPF1, NBR1, NCDN, NCKAP1,
NCOA4, NDC1, NDUFA6, NEAT1, NEDD4L, NEK10, NEK4, NEK7, NEMP1, NF1, NFE2, NFE2L1, NFE2L2, NGEF, NHEG1, NIBAN2, NINJ1, NIPAL2, NKX2-1, NLE1, NLRC4, NMRAL2P, NMU, NOP14, NOP53,
NOSTRIN, NOTCH3, NOTUM, NR0B2, NR1D1, NR2C2, NR2F1-AS1, NR2F2, NSL1, NSMAF, NUDT3, NUDT9, NUP133, NUP153, NXPH2, OAZ1, OBSL1, ODAM, OLA1, OLMALINC, OPN1SW, ORC3, ORMDL3, OSBPL10, OSBPL6,
OSGIN1, P2RY6, P4HA3, PACSIN3, PAGE1, PBX1, PCBP1, PCGF5, PCIF1, PCK1, PCMTD1, PCNAP1, PCNP, PCSK5, PDE4DIP, PDIK1L, PEX13, PGC, PGM2, PGS1, PHAF1, PHC2, PHF14, PHLDB2, PHLPP1,
PI4K2A, PICALM, PIK3CA, PIK3CG, PIM1, PKD1L1, PKDCC, PKLR, PLD1, PLEKHH2, PLEKHM3, PLPP6, PLXNB1, PMEPA1, PMF1, PNLIPRP1, PNPLA7, POLR2B, POU6F1, PPIP5K2, PPP1R2, PPP2R5C, PRAME, PRKAR2B, PRKCB,
PRKCD, PRM1, PRM2, PRM3, PROC, PROX1, PRPF18, PRR15L, PRR3, PRRC1, PRRT1, PSMD1, PSMD7, PSME1, PSME3, PSMG2, PTCH1, PTP4A3, PTPN4, PTPRB, PTPRS, PURPL, PYGL, RAB34, RAB3D,
RAB5C, RALGAPA1, RALY, RANBP2, RAPGEF3, RAPGEF5, RASA4, RASA4CP, RASAL3, RBM17, RBM39, RBP4, RCBTB1, RCSD1, RDH12, RECQL5, REP15, REPS1, RET, REXO2, RFESD, RGPD2, RHBDD3, RHD, RHOXF2,
RHOXF2B, RIF1, RIN2, RIPK1, RIPOR3, RMDN2, RMI2, RMND5A, RNASE4, RNASE8, RNASEH2B, RND1, RND2, RNF213, RNF220, RNF26, RO60, ROCK1P1, ROCK2, RPH3AL, RPL13A, RPL13AP20, RPL23A, RPL7L1, RPL9,
RPRM, RRBP1, RRM2, RSRC1, RXFP4, S100A10, S100A13, S100P, SAMSN1, SAP130, SARM1, SATB1, SAXO2, SBDS, SCD, SCG3, SCIMP, SCRN3, SDE2, SEBOX, SEC16A, SELENBP1, SELENOP, SELL, SEPHS2,
SEPTIN9, SERPINA1, SERPINA11, SERPINA6, SERPINC1, SERPIND1, SERPINE1, SERPINF2, SET, SFTPB, SH3YL1, SIRT4, SKP1, SLC13A3, SLC15A3, SLC16A3, SLC16A5, SLC16A6, SLC17A2, SLC17A9, SLC18A2, SLC19A2, SLC25A25, SLC25A33, SLC26A2,
SLC35C1, SLC38A3, SLC39A1, SLC39A10, SLC39A5, SLC40A1, SLC43A3, SLC45A4, SLC4A1, SLC50A1, SLC51B, SLC5A11, SLC7A5P2, SMAD3, SMAD9, SMAP2, SMARCA1, SMIM19, SMTN, SMYD3, SNAPIN, SNORA60, SNORA71E, SNORD12, SNORD125,
SNORD126, SNRNP200, SNTB1, SNX10, SOCS2, SORBS2, SORBS3, SOX12, SP5, SPACA5, SPACA5B, SPART, SPAST, SPATA2, SPDEF, SPDL1, SPINK1, SPIRE2, SPN, SPON2, SPRED2, SPTBN1, SRARP, SRP54, SRPK2,
SRRM1, SSBP3, SSTR5, SSTR5-AS1, ST6GALNAC1, STAG2, STAR, STARD10, STAT5A, STAT5B, STOM, STRN3, SULT1B1, SUN5, SUPT4H1, SYBU, SYCP2, SYN3, SYNJ2, TANK, TAT, TBL1X, TBL1XR1, TBX3, TBX4,
TDP1, TDRD7, TERF2, TEX15, TF, TFF1, TGDS, TGFA, TGFBR2, TGIF1, THYN1, TIA1, TIMM13, TKTL1, TLE1, TLK1, TM4SF1, TMC7, TMCO6, TMED6, TMEM123, TMEM126B, TMEM140, TMEM141, TMEM167A,
TMEM175, TMEM205, TMEM209, TMEM212, TMEM268, TMEM278, TMEM37, TMEM39B, TMEM89, TMEM8B, TMPRSS13, TNFAIP1, TNK2, TNRC18, TOMM40L, TP53BP2, TP53INP2, TPM1, TPP2, TPRG1L, TRH, TRIB1, TRIL, TRIM34, TRIM44,
TRIQK, TRMT1L, TRMT61A, TSPAN15, TSPAN33, TSPAN4, TSPAN8, TSPYL4, TTC14, TTC21B, TTC3, TTR, TUBGCP6, TXNIP, TXNL1, UBAC1, UBALD1, UBAP2L, UBASH3A, UBR4, UGT2B10, UGT2B11, UGT2B15, UGT2B17, UGT2B4,
UGT2B7, UNC13A, UNC45B, USP20, USP44, USP9X, UTP14C, UXS1, VAMP5, VAT1L, VCAN, VCX, VCX3B, VEZF1, VNN3P, VPS13A, VPS13A-AS1, VPS37C, VPS50, VPS54, VTN, VWDE, WASH8P, WBP1L, WDR48,
WDR74, WNT2B, WRN, XRCC4, XRN1, YAE1, YES1, YIPF4, YPEL2, ZBTB25, ZBTB35, ZBTB42, ZFAND2A, ZFHX3, ZFP36L2, ZMYND8, ZNF175, ZNF22, ZNF225, ZNF280D, ZNF3, ZNF343, ZNF460, ZNF587, ZNF595,
ZNF718, ZNF805, ZNF808, ZNRF1, ZPR1, ZSWIM3
